cardiolipin biosynthetic pathway
Homo sapiens, Rat Genome Database Pathway Ontology annotations

Those metabolic reactions involved in the synthesis of cardiolipin, a molecule important for mitochondrial function.

Identifier: PW:0001345
Parent terms: is a cardiolipin metabolic pathway
Evidence codes: TAS traceable author statement

Genes annotated directly (4):
- CRLS1 (cardiolipin synthase 1): TAS PMID:24769127
- PGS1 (phosphatidylglycerophosphate synthase 1): TAS PMID:24769127
- PTPMT1 (protein tyrosine phosphatase mitochondrial 1): TAS PMID:24769127
- TAMM41 (TAM41 mitochondrial translocator assembly and maintenance homolog): TAS PMID:24769127
